# FGR

Organism: Homo sapiens
Source: Harmonizome dataset Kinase Library Tyrosine Kinome Atlas
Set type: kinase
Association: substrate-kinase associations from high-thorughput and low-thoroughput phosphoproteomics data
Measurement: protein expression by mass spectrometry

FGR proto-oncogene, Src family tyrosine kinase. This gene is a member of the Src family of protein tyrosine kinases (PTKs). The encoded protein contains N-terminal sites for myristylation and palmitylation, a PTK domain, and SH2 and SH3 domains which are involved in mediating protein-protein interactions with phosphotyrosine-containing and proline-rich motifs, respectively. The protein localizes to plasma membrane ruffles, and functions as a negative regulator of cell migration and adhesion triggered by the beta-2 integrin signal transduction pathway. Infection with Epstein-Barr virus results in the overexpression of this gene. Multiple alternatively spliced variants, encoding the same protein, have been identified. [provided by RefSeq, Jul 2008] (NCBI Entrez Gene Database, 2268)

Genes (100):
- TIMM44 (translocase of inner mitochondrial membrane 44)
- LYSMD2 (LysM domain containing 2)
- MCC (MCC regulator of Wnt signaling pathway)
- KLC1 (kinesin light chain 1)
- FAM20B (FAM20B glycosaminoglycan xylosylkinase)
- MEGF10 (multiple EGF like domains 10)
- KIF20A (kinesin family member 20A)
- RFTN1 (raftlin, lipid raft linker 1)
- PAFAH1B1 (platelet activating factor acetylhydrolase 1b regulatory subunit 1)
- MAGI1 (membrane associated guanylate kinase, WW and PDZ domain containing 1)
- TENT4A (terminal nucleotidyltransferase 4A)
- PARD6B (par-6 family cell polarity regulator beta)
- PRMT1 (protein arginine methyltransferase 1)
- ANKRD26 (ankyrin repeat domain 26)
- PSMB4 (proteasome 20S subunit beta 4)
- TNRC6B (trinucleotide repeat containing adaptor 6B)
- PTPRA (protein tyrosine phosphatase receptor type A)
- FCMR (Fc mu receptor)
- RPL36AL (ribosomal protein L36a like)
- PLPP2 (phospholipid phosphatase 2)
- CGN (cingulin)
- LURAP1L (leucine rich adaptor protein 1 like)
- GRAMD4 (GRAM domain containing 4)
- VCP (valosin containing protein)
- CORO1C (coronin 1C)
- ABCC2 (ATP binding cassette subfamily C member 2)
- ZCCHC3 (zinc finger CCHC-type containing 3)
- LILRB1 (leukocyte immunoglobulin like receptor B1)
- SMG8 (SMG8 nonsense mediated mRNA decay factor)
- MX2 (MX dynamin like GTPase 2)
- NACC1 (nucleus accumbens associated 1)
- LOC102725035 (leukocyte immunoglobulin-like receptor subfamily B member 3)
- PTPRE (protein tyrosine phosphatase receptor type E)
- CSNK2A2 (casein kinase 2 alpha 2)
- NIBAN2 (niban apoptosis regulator 2)
- MID2 (midline 2)
- NAV1 (neuron navigator 1)
- SIN3A (SIN3 transcription regulator family member A)
- GNL1 (G protein nucleolar 1)
- WASHC2A (WASH complex subunit 2A)
- WASHC2C (WASH complex subunit 2C)
- ACE2 (angiotensin converting enzyme 2)
- LMTK2 (lemur tail kinase 2)
- SLC6A8 (solute carrier family 6 member 8)
- RALY (RALY heterogeneous nuclear ribonucleoprotein)
- DOK3 (docking protein 3)
- EFHD1 (EF-hand domain family member D1)
- RPS14 (ribosomal protein S14)
- SELP (selectin P)
- HNRNPM (heterogeneous nuclear ribonucleoprotein M)
- EFHD2 (EF-hand domain family member D2)
- TRPV4 (transient receptor potential cation channel subfamily V member 4)
- NOLC1 (nucleolar and coiled-body phosphoprotein 1)
- TTC28 (tetratricopeptide repeat domain 28)
- THRB (thyroid hormone receptor beta)
- HNRNPA0 (heterogeneous nuclear ribonucleoprotein A0)
- DNAJB4 (DnaJ heat shock protein family (Hsp40) member B4)
- IGF2BP1 (insulin like growth factor 2 mRNA binding protein 1)
- EIF4A3 (eukaryotic translation initiation factor 4A3)
- CDK15 (cyclin dependent kinase 15)
- CDK14 (cyclin dependent kinase 14)
- CKAP4 (cytoskeleton associated protein 4)
- FBXO11 (F-box protein 11)
- AHCY (adenosylhomocysteinase)
- CHKA (choline kinase alpha)
- N4BP3 (NEDD4 binding protein 3)
- LANCL1 (LanC like glutathione S-transferase 1)
- RGS10 (regulator of G protein signaling 10)
- PVRIG (PVR related immunoglobulin domain containing)
- TRAF3IP2 (TRAF3 interacting protein 2)
- LILRB2 (leukocyte immunoglobulin like receptor B2)
- PLRG1 (pleiotropic regulator 1)
- SHANK2 (SH3 and multiple ankyrin repeat domains 2)
- PPIA (peptidylprolyl isomerase A)
- INTS7 (integrator complex subunit 7)
- PLEKHG2 (pleckstrin homology and RhoGEF domain containing G2)
- PSMD2 (proteasome 26S subunit ubiquitin receptor, non-ATPase 2)
- EXPH5 (exophilin 5)
- EXOC4 (exocyst complex component 4)
- FXR1 (FMR1 autosomal homolog 1)
- KAT2B (lysine acetyltransferase 2B)
- SH2B2 (SH2B adaptor protein 2)
- SUCLA2 (succinate-CoA ligase ADP-forming subunit beta)
- CEP89 (centrosomal protein 89)
- CSTF2 (cleavage stimulation factor subunit 2)
- NAA11 (N-alpha-acetyltransferase 11, NatA catalytic subunit)
- NAA10 (N-alpha-acetyltransferase 10, NatA catalytic subunit)
- CD33 (CD33 molecule)
- SIPA1L1 (signal induced proliferation associated 1 like 1)
- SRCIN1 (SRC kinase signaling inhibitor 1)
- UBE2E3 (ubiquitin conjugating enzyme E2 E3)
- UBE2E1 (ubiquitin conjugating enzyme E2 E1)
- UBE2E2 (ubiquitin conjugating enzyme E2 E2)
- TMEM185B (transmembrane protein 185B)
- CHERP (calcium homeostasis endoplasmic reticulum protein)
- CNNM3 (cyclin and CBS domain divalent metal cation transport mediator 3)
- MKNK1 (MAPK interacting serine/threonine kinase 1)
- HNRNPA3 (heterogeneous nuclear ribonucleoprotein A3)
- RGS14 (regulator of G protein signaling 14)
- USP24 (ubiquitin specific peptidase 24)
